TRIF-mediated programmed cell death
Homo sapiens, Harmonizome dataset Reactome Pathways 2024

Link: https://reactome.org/PathwayBrowser/#/R-HSA-2562578
Set type: pathway
Association: protein-pathway associations from curated pathways
Measurement: association by literature curation

Genes (9):
CASP8, FADD, TICAM2, LY96, TICAM1, CD14, RIPK1, RIPK3, TLR4
